# tRNA (m7G46) methyltransferase complex (GO:0106143)

Organism: Homo sapiens
Source: miEAA, GO Annotations indirect mature

microRNAs (34):
hsa-let-7b-5p, hsa-let-7e-5p, hsa-miR-100-5p, hsa-miR-1193, hsa-miR-1277-3p, hsa-miR-136-5p, hsa-miR-1470, hsa-miR-204-3p, hsa-miR-2392, hsa-miR-25-3p, hsa-miR-26b-5p, hsa-miR-3153, hsa-miR-3154, hsa-miR-3529-5p, hsa-miR-3605-5p, hsa-miR-379-5p, hsa-miR-3910, hsa-miR-4298, hsa-miR-4451, hsa-miR-4646-5p, hsa-miR-4650-3p, hsa-miR-4667-3p, hsa-miR-4668-5p, hsa-miR-484, hsa-miR-5004-5p,
hsa-miR-605-3p, hsa-miR-615-3p, hsa-miR-642a-5p, hsa-miR-6733-5p, hsa-miR-6739-5p, hsa-miR-6875-3p, hsa-miR-6894-5p, hsa-miR-877-3p, hsa-miR-885-5p
